Category: Signaling: SH domain
Species: Caenorhabditis elegans
Database: WormCat

Genes (13):
- F19C7.8 (SH3 domain-containing protein)
- F13B12.6 (SH2 domain-containing protein)
- Y105E8A.1 (Glutaredoxin domain-containing protein)
- B0303.7 (SH3 domain-containing protein)
- F35A5.8 (BAR domain-containing protein;SH3 domain-containing GRB2-like protein B1)
- rei-2 (Guanine nucleotide exchange factor rei-2)
- sem-5 (Sex muscle abnormal protein 5)
- stam-1 (Signal transducing adapter molecule 1)
- cdap-2 (SH3 domain-containing protein)
- shn-1 (Protein shank)
- eps-8 (SAM domain-containing protein;SH3 domain-containing protein)
- rei-1 (Guanine nucleotide exchange factor rei-1)
- tns-1 (Tensin homolog)
